Gene set: abnormal horizontal cell morphology
Species: Mus musculus (genes given as human orthologs)
Database: Harmonizome dataset MPO Gene-Phenotype Associations
Description: any structural anomaly of the laterally interconnecting neurons in the outer plexiform layer of the retina that connect rods of one part of the retina with cones in another part of the retina (Mammalian Phenotype Ontology, MP_0006068)
Link: http://www.informatics.jax.org/searches/Phat.cgi?id=MP:0006068
Set type: phenotype
Association: gene-phenotype associations from phenotyping studies of knockout mice
Measurement: association by various assays depending on phenotype

Genes (12):
CACNA1F CNGB1 CRX ERC2 FOXN4 GJA10 MEGF10 MEGF11 OTX2 PROX1 PTF1A RORB
